Disease: hereditary lymphedema IA
Species: Xenopus tropicalis
Database: Alliance of Genome Resources disease annotations
Description: A hereditary lymphedema characterized by autosomal dominant inheritance that has material basis in mutation in the FLT4 gene on chromosome 5q35.
Identifier: DOID:0070210
Synonyms: early-onset primary congenital lymphedema; hereditary lymphedema type I; LMPH1A; LMPHM1; LYMPHATIC MALFORMATION 1; MILROY DISEASE LYMPHEDEMA
Parent terms: is a hereditary lymphedema; is a autosomal dominant disease
Evidence codes: IEA electronic annotation

Associated genes (1):
- flt4 (fms related tyrosine kinase 4): implicated via orthology, IEA based on FLT4 (Hsa)
